Transcription factor: ZNF616 (zinc finger protein 616)
Species: Homo sapiens
Database: ChEA3 tissue library, urinary
Content: genes co-expressed with the factor in samples of this tissue

Co-expressed genes (300):
ICE2, ZNF708, PPIP5K2, ZNF649, ZFP14, USP33, PUS7L, ZNF100, UGGT2, ZNF493, ZNF254, ZNF197, ZNF681, ZNF480, ZNF426, ZNF253, ODF2L, KLHL7, N4BP2, ZNF776, POC1B, DNAJC10, ZNF551, S100PBP, FSIP2,
ZNF788P, ZNF519, ZNF37A, ATF7IP, POU5F2, ANGEL2, ZNF660, DLEU1, ZNF260, ZNF678, ZNF836, ZNF107, ZNF562, KPNA5, ZMYM2, AQR, ZNF195, MCPH1, ZNF555, FZD3, POFUT3, ZNF610, ZNF721, FAM241A, DNTTIP2,
ASCC1, SCAF11, ZNF585A, ARID2, ZNF780A, ZNF614, ZNF90, ZFYVE16, GDAP2, COA1, ZNF549, ZNF292, ZNF644, POGLUT1, ZSCAN30, METTL8, FNTA, ZNF33A, GLB1L3, KRABD5, CENPC, LCLAT1, ZNF91, USP6NL, ZNF268,
ZNF790, BPTF, ZC3H8, CSPG4P12, ZNF571, TMEM212, CCDC90B, ASB3, ZNF43, KATNBL1, MIPOL1, CLHC1, DDHD1, ZDHHC15, CEP162, MCM9, ZNF470, ALG10B, ZNF37BP, USP46, AC009060.1, CDIN1, WDPCP, TECRL, TIGD1,
RPAP2, CDKL5, MBD5, ZNF605, RUFY2, SHPRH, NEDD4, ATP9B, FRK, ABCC9, ZBTB37, ZNF134, REV3L, ZNF528, ZNF613, NXNL2, DHX36, INTU, ZNF544, SULT1B1, RABGAP1L, NOPCHAP1, ZNF813, ZNF225, LINS1,
TBC1D32, TBCK, MGA, AC074141.3, CTD-2554C21.2, ZNF138, SFT2D2, ZNF772, B4GALNT2, ALG13, ASTN2, ZNF561, TMEM106B, ZNF224, MBTD1, ZNF677, NAPG, TBC1D8B, REL, TOGARAM1, TRNT1, ORC2, SPAST, ALG11, ZYG11B,
TRIM13, ADAMTSL3, CTDSPL2, RGPD6, RP1-76C18.1, USP15, KIAA1143, CCDC122, PCDHA4, SYDE2, DNAJB7, ZNF682, AC073333.1, TUT4, RP11-15J10.8, PGBD2, HTRA4, VPS8, ZNF525, G2E3, HTN3, BAZ2B, MIS18BP1, PIK3C3, EFHC1,
ZNF285, SPICE1, DNAJB14, GPALPP1, PGAP1, RP11-484L7.2, CCDC144A, ZNF141, LCN15, ZNF451, SMARCAD1, ZFP82, WHAMMP2, SSBP2, TEX9, SERPINA10, RP11-255H23.2, ZFP62, ADCY2, ZNF28, KCNE4, FER, RP11-111M22.2, ZNF738, AMN1,
TMEM182, APOL4, NFXL1, VPS13B, ZNF611, ADAM32, ATP10B, EIF4E, LCORL, ZC3H11D, ZNF507, PARP15, KIAA1328, ZNF568, RP11-453N18.1, TPM3P9, USP37, CYB5R4, AKR1B15, EYS, ZNF567, ZNF546, NHLRC2, HTN1, ZNF280D,
PDE6A, QSER1, CHM, TRMT5, SPATA6L, ZMYM1, NF1, FGF13, SHISA9, ZNF81, LRRC49, ZNF273, HELB, TMC2, ZNF876P, CCNT2, OPHN1, MARCHF7, C12orf76, ZNF321P, PRDM7, ZNF559, TAFA2, SOS1, EPPIN,
MAB21L3, ATAD2B, ZNF626, SPINK9, INO80C, ZRANB3, ZNF484, ZNF621, CCDC125, CPSF2, AL023806.1, ZNF441, RPGRIP1L, CCDC83, PFN1P2, TRDMT1, CLASP2, NBPF9, KLHL28, C6orf163, FAM228B, USP34, ZNF714, MLANA, FLVCR1,
TPH2, MOSPD2, ZNF799, GYG2P1, RP11-454F8.2, ACBD7, PGGT1B, AVL9, CHD9, DDI2, RBAK, OLA1P3, NPAP1, ABI2, WNK3, CCDC169, SPRY3, ZNF264, CEP57L1, KCNV1, TCAF2, EFCAB6, RP11-455G16.1, KDM5B, STK33
